Phenotype: dermal deep region
Organism: Danio rerio
Source: ZFIN single-gene phenotypes, by affected structure or process
Aspect: zebrafish anatomy
Portion of the dermis characterized by a well-arranged, plywood-like, collagenous network.
Identifier: ZFA:0001182
Synonyms: stratum compactum
Parent terms: is a anatomical entity; is a portion of tissue; part of dermis

Genes whose perturbation gives this phenotype (1):
- sh3pxd2b (SH3 and PX domains 2B): (accumulation dermal deep region Collagen) sh3pxd2b<zf3422/zf3422> (AB) ZDB-PUB-201126-3
